microRNA set: SMPX
Species: Homo sapiens
Database: miEAA, NPInter mature

microRNAs (9):
hsa-miR-500a-3p, hsa-miR-141-3p, hsa-miR-501-3p, hsa-miR-500b-5p, hsa-miR-412-3p, hsa-miR-1236-3p, hsa-miR-362-3p, hsa-miR-22-3p, hsa-miR-384
